RAPGEF4 human tf ARCHS4 coexpression
Homo sapiens, Enrichr library ARCHS4 TFs Coexp

Set type: genes whose expression correlates most with the named gene across public RNA-seq samples
Resource: http://amp.pharm.mssm.edu/archs4

Genes (299):
ZNF365, KIAA1549L, FBXO2, DBNDD2, GRIN1, RAPGEF5, CHST1, CHD5, TMEM130, PNMA8B, MAPT, ENHO, SLC17A7, ASPHD1, SNAP91, ARHGEF25, ADORA1, ETNPPL, DOCK3, CHRM1, YWHAH, KCNJ10, SCN1B, NYAP1, SNCB,
CAMK2B, CHN1, TMEM151A, CCK, KCNA1, DNM1, SFXN5, STMN3, DIRAS2, TPPP, STX1A, MAPK4, AK5, DNAJB2, SLC12A5, GABBR1, DNAJC6, CERS1, MBP, PCSK1N, GALNT17, MTURN, AC255361.1, CEND1, KCNC2,
CNTN1, NXPH3, MGAT5B, PLEKHB1, STX1B, SLC24A2, SEPTIN8, CADM3, HSPA12A, PPFIA4, MPPED1, ITPKA, PAQR6, PRKAR1B, SHANK1, SV2A, YWHAG, PPFIA3, PHYHIP, GABRG1, FBXL16, SLC8A2, PCDHGC5, VSNL1, ABCA2,
ATP1A2, MOBP, FRMPD4, SMIM43, IDS, SMIM10L2A, SYNGR3, GPR37L1, SEPTIN4, PRKCE, ARHGEF4, KCNT1, CADM2, CACNG3, MT3, SYN1, SCAMP5, SPTBN4, RAB11FIP4, PPP2R2C, SOWAHA, SLC6A7, TMEM151B, RAP1GAP, ADAM11,
UNC13A, PSD3, SCN3B, LMTK3, CLSTN1, RAB6B, DLG2, CTNND2, RTN3, GRIN2A, TMEM178A, KCNJ4, LYNX1, GDI1, PPP3R1, RIMS3, CPLX2, GABBR2, DLGAP1, TMEM59L, SLC1A2, VXN, HPCA, BRSK1, VWA5B2,
ATP2B3, APBA1, RASGRF1, PDXP, NAPB, THRA, IQSEC3, CALY, GPR162, KCNQ2, GABRA1, SYN2, SLC22A17, JPH3, PHF24, TOM1L2, ARNT2, CREG2, RBFOX1, BSN, SYP, JPH4, SMIM10L2B, RBFOX3, HCN2,
SLC6A17, DLGAP3, UNC5A, RP5-1187M17.10, MAP3K10, CABP1, NRGN, MAPRE3, PDE2A, CDH22, SNAP25, SCN8A, RIMS4, MAP1A, ADAM22, CLIP3, ANKRD24, PGBD5, KNDC1, KIAA0513, CPNE6, GNAO1, RCAN2, GPRC5B, LONRF2,
ATP1B2, B3GAT1, CAMKK1, SERPINI1, TMOD2, PDZD4, PREPL, PI4KA, CLSTN3, PITPNM3, ATP1A3, ASPNAT, CPLX1, CNTNAP1, MYRIP, KCNA2, HAPLN4, ATP2B2, NSMF, TEF, PRKCZ, RUNDC3A, OPCML, ADGRB2, PRRT1,
SHC3, SYT11, SOHLH1, MAPK8IP2, SCN2B, ADCY1, KCNH3, SYNGR1, AGAP2, OLFM1, CRTC1, LRTM2, NGEF, NPTX1, SH3GL2, SNPH, RAB3A, CALM1, TUBB4A, STXBP1, CNKSR2, SLC25A23, RPH3A, KCNJ9, KIF1A,
DLG4, NDRG2, SRCIN1, PACSIN1, CNP, GABRD, GRM5, FAM131B, KCNH1, HPCAL4, PTGDS, BCL2L2, PEX5L, ARHGDIG, MAPK8IP1, ABR, CAMK2N1, NCDN, GAS7, VAMP2, CNDP1, PSD, TTBK1, MCF2L, SYT1,
FAIM2, CASKIN1, FAM163B, NGB, EPB41L1, SPARCL1, NDRG4, LMTK1, GRIN2C, IGSF8, PNMA3, CALM3, SLC6A1, MAG, CAMKK2, GNG7, SULT4A1, SPRYD3, SYT7, AIFM3, KIFC2, TSPAN7, DIRAS1, CAMK2A, LGI3,
TCEAL6, NRXN2, CDK5R2, PRKCG, SEPTIN5, NCS1, GPR158, PALM, NPTXR, KIF3C, SV2B, DDN, SCN2A, APLP1, PRRT2, SEPTIN3, SLC25A18, FBXO41, APBB1, CA11, MTSS2, BRSK2, KCNS1, IQSEC2
